Basolateral amygdalar nucleus, anterior part
Mus musculus (genes given as human orthologs), Harmonizome dataset Allen Brain Atlas Adult Mouse Brain Tissue Gene Expression Profiles

Set type: tissue
Association: gene-tissue associations by differential expression of gene across tissues
Measurement: gene expression by in situ hybridization

High expression (611):
KCNU1, TCEAL5, SCML4, MPST, CYB5B, ATP6V1A, B3GNT4, HGF, ROR1, GABRA2, MEI1, CEP15, MEAF6, PTPRC, ULBP1, METRNL, PIF1, EPB42, CEP55, ILF2, MBLAC2, SLC1A1, WWOX, CASK, CRACR2A,
ASCC2, GDF5, COMMD4, KCTD18, QTRT1, PRR3, NIFK, CFAP276, PRKCI, ACSS3, ZNF395, SNRNP27, ACTG1, HOXB3, CLDN14, USP46, THBS3, ACP7, IZUMO3, TNNI3K, TMEM256, ONECUT2, PYY, NUDCD3, SLC25A44,
VSTM2B, TBC1D13, CSF3R, RUNX3, HDAC4, STK38, APOM, GINS3, CCDC148, PCDHGA4, FBXO16, AK9, WTIP, LCMT1, MZB1, NIBAN1, NRAS, ITGBL1, FBXO46, FBXO6, SNX12, LYPD1, KCNG1, INTS7, NFYB,
ADD1, RNASE6, AFF3, MINDY2, SLC75A1, ANKFN1, IKZF3, RTP4, CBR4, BMP3, SDHA, TEFM, EIF4EBP2, FNDC4, CREB3, ZFP92, SHPK, GLO1, EEF1E1, RAI1, NR2F1, MICAL1, BCL3, SPG11, EID1,
RPUSD1, UNC13B, PLAUR, SIDT1, TEKT4, RIMBP2, HACE1, EPM2A, RYBP, KCTD6, SACK1G, AMPH, PAOX, ASH1L, NME1, A1CF, MACROD2, DPH7, UBE2Q1, ABCE1, MAPK8, C11orf97, RAB24, L2HGDH, KCTD4,
PKM, KLB, CDKN2A, ODAD3, CRIPT, FGR, LPAR3, FAM110C, LPCAT3, EXOC4, SLC30A7, FBXL6, MED23, CWC25, INS, ARHGEF28, MBTD1, MTR, NSMCE3, VPS54, CYP3A5, METTL13, SLC17A4, SRPK1, FSTL3,
ZCCHC3, SLC39A1, AASDH, NFU1, MERTK, NKAP, ANAPC16, GRM8, PRRC1, PAPSS2, ZKSCAN8, AP3S1, ATAD5, CIMIP6, POLR2A, ABCA8, VTI1B, SLC52A2, PPP1R9B, XPO7, CZIB, EPHA3, ZNF560, GABRA3, AQP11,
NPL, ZNF706, VPS4A, TRPC4AP, ARHGEF7, TNR, ISCA1, SYN2, MED24, EIF2B2, NKAIN2, PXDN, XRCC6, CLIC5, C6orf141, CHCHD6, SSX2IP, ZDHHC7, WDR45B, SORCS2, CS, ASXL3, SLC6A7, BACC1, ACP1,
NXNL1, RSPO2, MED26, SLC22A14, MIOS, LANCL2, OTC, VPS26B, YAP1, XPOT, NEO1, LDAF1, COX7A2, MRPL37, PLPBP, TPM3, PCSK9, RNF2, CDH9, ZNF316, TEX10, EFNA1, HOOK1, VPS53, TAF9,
PRR15, SLCO2B1, NEURL1B, TAS1R2, EDAR, KLK7, SFTPA1, IRF2BP1, FLOT1, IFT22, CD8A, DTX4, PIBF1, CENPT, XTBD1, RAD18, DIABLO, HOXD1, DOK5, MAP3K5, TSNAXIP1, HRAS, RMND5B, MARCHF6, MTDH,
ATG16L1, PINX1, SLC9A2, CELSR2, KLF8, EFTUD2, YME1L1, UTP4, FBF1, SLC35F5, PLPPR1, GMIP, FEM1A, COL7A1, ZNF668, TMPRSS7, PFKP, OPRK1, PLA2G15, BCL2L2, EXD1, TARM1, SIKE1, EXOC7, ADAM10,
OTULINL, SLC39A11, SHTN1, KIF23, CASP6, TNPO2, TAS2R42, ARFGAP3, KICS2, AHDC1, MMD, ARF1, ADGRF3, SPON1, CPS1, SYNGR1, PRELID3B, TGM6, OCRL, HSBP1, PRP4K, NSUN6, EIF2AK3, URB1, H2BC7,
C8G, MAPK8IP2, CACNA1B, TMEM138, PDE1A, C1QTNF7, PTRH2, PFKL, LAMB3, SERPINA6, ALKBH8, DPY30, XKR4, TFDP1, PTP4A2, SH3BP1, UCMA, CLSPN, USPL1, ACVR2A, NAA40, ZNF474, MPDZ, ETFBKMT, USP1,
GAL3ST3, TRAF1, GALC, AMMECR1L, PTPRU, TXNDC9, HDAC1, SLC68A1, MPHOSPH6, RILPL2, SEC63, SSR3, LTN1, PACS1, ZNF18, TMEM98, DNAJC8, SLC10A7, NECAB1, BBS7, PSRC1, WT1, SWI5, TGM5, HPGDS,
TFEC, AP1S1, ATP6V1G2, ADGRA2, BBOF1, CDKN2AIP, LZTS1, NDEL1, STUB1, THYN1, CNTN1, QTMAN, MACIR, WDR5, MEF2B, TAOK1, DOK3, NOCT, SBSN, GALK2, NXT1, FAT1, ABHD17C, WSB2, SUGCT,
IHO1, AP3M2, ACVR1C, LMAN2L, KLHL20, SH3GL2, CCDC154, ALG14, SAA1, LNX2, KLK9, MMRN1, PADI1, KRT12, ANKRA2, CYB5A, CCDC181, PAWR, SFMBT1, CSRNP2, ADRA2C, EFHD2, RRS1, SHMT1, SLC17A5,
CALN1, CCHCR1, PLSCR3, SNU13, PNMA2, C12orf71, ACOT9, DR1, DIO3, SACK1E, TMEM221, ACSL4, MTPAP, GRHL1, LSM12, AP3D1, SMYD1, MMGT1, TMEFF2, INTS13, GRM2, MAP2K1, SMPD4, NUCB2, PEMT,
FBXL16, NLRP6, UBQLN3, DHX30, CARF, KRI1, MYADM, NEURL4, PRKD2, CD163, RPH3AL, PLCZ1, KLF14, IRX6, LRRC41, USP10, TMEM236, SIRT7, BKGD, NMT2, MARCHF10, TMEM54, LRRN4CL, N4BP2L2, POMK,
PEAK1, ATG14, CYP8B1, CD2BP2, NAA20, TAS2R39, AP5M1, MAMSTR, ILKAP, YPEL1, PGAM5, POLR2K, CCKBR, SMYD3, LHFPL1, SSBP2, BRD7, MAPK7, PLA2G2C, VPS28, PPM1L, PTX3, PTBP3, PSPH, MIS12,
SLC3A2, NSL1, ABRACL, EFNA3, KIF6, MYCL, MYLK3, SMARCC1, RSBN1, ARPC5, CNOT1, PBX2, ZFAND3, B3GALNT1, AMBRA1, DDAH2, MXD4, TNC, NANOS2, ZSCAN10, SLC12A9, RNF138, KLHL26, CATSPERB, PEA15,
ESS2, GARIN5A, SLTM, ZDHHC5, DDOST, TAS2R14, LIM2, CPT1C, ZFP62, TRAPPC6B, MAN1A1, KRAS, RCOR1, TAF5L, GAPDHS, ARID4A, LDHA, TRPV6, BNIP1, PRR29, RBM26, PLA2G4D, LRRC56, NSG2, CHRD,
LACTB2, GORAB, CDC6, CCNT1, LOXL4, PCDH19, SMC2, RNF122, LARP1, CPD, ZNF777, ASTN1, XRN1, B4GALT3, CNGA2, PPP1R9A, ETNK2, TMEM40, TNS3, PGM2L1, SPINK8, CHST1, HINFP, ARHGDIA, ZNF593,
DOCK4, GNG2, PRKACB, MORC2, ISG20L2, MBD1, HCAR1, CD28, ERLEC1, ITPKC, MATR3, ALCAM, LOC100130301, RPS25, POU5F1, POLR1B, DUSP19, KCNMB3, MLLT10, PEX5, METTL6, SAT2, RIOK3, FER, PPP1R35,
G6PC2, PTPRG, FGF2, TECPR2, FAM162A, RGL1, IMP4, XYLB, CCDC39, RPL22, NMUR1, LGI1, RERG, ZNF446, KIF11, CFAP53, PTPRR, GPA33, MATN2, ZC3H14, SH3PXD2A, TBC1D19, STXBP5, EFCAB11, ZNF830,
ELK1, VN1R4, LACTB, CPNE6, CD6, NOP16, EPN2, HNRNPK, GPR155, CRTC2, CFAP45

Low expression (738):
ZNF267 CD14 RBM48 MKRN3 TST SOX15 ACSM4 C20orf173 LRRC3C ING5 FABP12 KLF15 MYF5 BSND TM9SF4 ACYP1 C6orf120 TEDC1 PSMG2 MBOAT1 USF3 TRIP6 DDX11 SMC1A AKAP12
OXA1L GLDN HEPACAM2 MOB3B TCAF2 ZBTB7B GATA2 CYB5D1 EMP3 RIPPLY2 MRGPRX1 MUL1 PLA2R1 MMP3 SLC12A3 SEC24C PSENEN PEX13 HUS1 LRRN4 SCRT2 FAM170B PIR COX7B CCDC120
SLC23A2 FZD1 MAP7D3 CRYGN PAPPA2 DNAJC5B FAM163A PUS7L UTF1 RELB HOXA10 SNX19 VWA5A HCN4 GPR183 CTIF TNNT1 FNBP1 SCGN PACSIN2 DACT1 MXD3 CASP9 EFR3B TTF2
RASIP1 TNFSF13B MS4A7 PRDX1 GLRA4 ADSS1 CITED1 B3GNT5 PMP22 PRRX2 DRAXIN SCP2 STK24 DSE ITGA3 RNF8 TDRD1 NFATC1 VWA8 KIRREL2 WIPI2 STK33 PIP4P2 CYP2C9 PLD5
HAS2 P2RY10 TRIM68 PACSIN3 D2HGDH ALPI ANXA4 TVP23A JARID2 APOL6 TLCD3B MACROD1 IRF7 CDH12 FANCC SLC39A2 MAF1 LDLRAD3 ZNF296 SCRN2 SLC20A2 ZNF827 SFR1 SHCBP1 IL12RB1
RINT1 SAMD10 SFTPC MASP2 RAB33A MGP OR1M1 NTAQ1 FCGR2A ADAD2 GLUL EPB41L3 HOXD9 INSL6 ZNF24 PDIK1L FKBP7 SUSD1 ANXA1 MRPL24 PPP1R14D COL11A2 PLSCR5 USP18 ADGRF5
ZMYM1 KRT81 UAP1 TMEM106A EMC8 POU2F3 TSTD2 SMU1 TTPA GCH1 LRCOL1 PAK4 GRHPR ZNF444 HYLS1 TCF7L1 ANXA5 SH2D4A FAM20C TMEM216 EFHD1 CRLF2 G6PD PRPSAP2 MIER1
VWDE ZNF276 CAVIN1 OTOP3 CLDN7 NSD2 ZBTB7A ACTR5 VWCE ZBTB12 LGI3 LHX9 ELMOD2 VSIG10 MYC TPRA1 LAMTOR3 IBSP FKBP9 NDRG2 C1orf198 YIPF1 CAPN9 PROCR SCN3A
SOS2 PDCD2L UBASH3A TPGS1 SLC38A2 PLEKHG1 TUBB1 TAS2R4 ADHFE1 SULT6B1 INTS4 OR10V1 CHMP4C CFL2 DGAT1 HAL SERPINB7 ARHGEF10L CBX8 DLX5 TSN OGFOD2 ABCA12 RNF13 PARP10
ZNF622 ZNF182 WDR36 ANKLE1 ATXN7 UROD CNTN6 CCDC184 NHERF1 RPS6 PADI2 GNB2 TRIM31 PTGDS MARCHF8 LONP2 TMEM250 DCX PCBD1 OR10Q1 UBQLNL ZKSCAN5 SIAH1 KLF3 CAMK2G
CYP2R1 THNSL1 ATRX LINGO4 ZNF358 ARHGEF1 RIN2 KLK6 C17orf75 PIP5KL1 CNTFR EMC10 RAB38 SLC39A13 KRTCAP3 EIF4A3 ABRAXAS1 LGSN RAB20 GP2 NUP54 RHOA ZNF687 KCNIP4 UBE2U
RAD51AP1 PCYT2 ZCRB1 SAT1 PPP4C CLDN12 LOC101928991 SLC25A12 PPHLN1 MCM5 SPATA3 CELA1 EPYC TRMT10A NUBP2 SHROOM1 COMMD2 P2RY1 RAB39A TMEM169 GOLGB1 SAMD3 NECTIN1 MSANTD3 MYO1A
SFXN5 RARA BCL6 TCHP TPD52L3 PCDHB2 TMEM185B PPY CAVIN4 USP39 SMIM3 HIVEP1 ERMARD SLAIN2 FAM78B KCNA7 EEF1AKMT2 INVS NKRF PTCHD3 MMP25 SLC17A2 CHD1 CDR2L PIGX
SRPRB PTX4 CARNS1 DDX17 PARP12 IRAK1 PHACTR4 SH2D1A DCDC1 KLHL7 KIF13A SLC39A14 MRPL13 PALM2AKAP2 LEPROTL1 RCAN2 PLAU GOLPH3 GPR37L1 PRCC WDR31 RAB13 PCDHB8 DISP1 REG3G
PGLYRP2 RBM27 DENND4B GK5 HORMAD1 WIPI1 SYT13 PROM2 HHAT P2RY13 PLAAT3 INPP5A SLC25A27 FAM114A2 NR1H2 SESTD1 SPICE1 CTSV PHF5A KCNJ8 KCNQ1 PTAR1 NFE2 C6orf136 LRRC3B
HDDC3 RUBCNL SMARCD2 CEBPG CHCHD3 ITIH3 FASTKD3 ZIC3 UFC1 IL4I1 SALL4 RIT2 MCPH1 ITGB3BP HADH INAVA OR1J1 PPP2R1A LRIG3 PSMF1 CHGA NALF1 ITGAX TAF9B YIPF7
UAP1L1 BCL6B TSC22D4 PPP1R21 VWA5B2 FRMD4B NT5C3A INCENP EML3 SPAG1 GPR141 PTPN20 AIFM1 PLCB4 SNX4 COLEC12 DNAJC25 EIF3K PSMB11 CARMIL2 TSPAN8 CST8 TRIM29 SHLD1 NR1D2
ACSL3 ST18 STX6 COXFA4L2 SERPINF1 CDK2AP2 FAM209B SEZ6L2 COL4A4 CD300A FGFBP3 OR13A1 RELA USP9X RAD9A ITFG2 LRRC8C SPSB2 CLHC1 PIK3CG MAP3K21 ALDH9A1 CCDC51 PPEF1 RAB5C
UBXN2A SOX6 UTS2 SORBS3 ZSCAN5B AGTRAP PRND ZNF567 ZNF251 SLC9A8 VCF1 ADPRM ZIC1 BPIFA1 BTBD3 SUV39H2 HEPACAM RTL8B MAGEA10 ELOF1 YPEL4 UBE2D1 PRDM14 RIMOC1 ASCC1
CHST6 ADAMTSL5 NDUFS1 CHTF18 CCDC47 ARID1B DNMT1 BRF2 KCTD20 NHLRC3 TRMT112 PRDM11 GSR MIF4GD RPRD1B CAPRIN2 CA8 GJB1 HADHB KCNE4 PELO PLIN4 MGAT4B KCNMB2 TCERG1L
NAA80 FKBP6 PPP1R3F CDKAL1 WDFY3 SCNM1 PIK3CB GOLPH3L PLAAT1 PAQR7 B3GAT3 MRPL1 CHRNE PSMB9 DECR1 RPTOR SLC25A39 MARK4 MEIS3 SUFU PEDS1 ATOSB LANCL1 RANGAP1 WDR5B
MAP3K6 UTRN TNFRSF11B PSEN2 GJB6 PAPOLB GPSM1 EEF2 DNAAF9 MBIP LGI4 SLU7 PLP2 CHPF SLC11A2 ADCY7 FGF18 CACNA2D3 GRPEL2 TRIM54 CDC42EP5 TOM1L2 AUH TANGO6 TMEM151B
DNAH7 SLC25A42 MUM1 NUS1 KIAA2013 OR2C1 MGST2 SERPINB1 TSC22D3 C14orf119 GALE SIRT4 EIF2S2 GEM SH2D3C IQCF1 CDC50B HAO1 IZUMO1R CCDC97 GPATCH11 NCOA4 GID4 CYP27A1 ZNF598
PLCL1 SIK3 P2RX2 RWDD4 HLX AXDND1 TIMP3 TSPAN11 RND2 GABRA6 CARNMT1 SMC6 UFSP2 ACSF3 RAD50 SLC67A2 KNDC1 RFT1 SLC38A1 DTWD2 GLRA1 TMX3 NDUFA8 PTGFR CDH19
UPK2 KCTD8 SBF1 CXCL3 RASSF6 CFH GPR179 TNNT2 NHERF2 CES3 GULP1 DDIT3 TMEM89 DIP2B FRMD5 ERVFRD-1 RTL8C AMDHD1 KIF13B CHCHD1 MRPS18C MIA2 PLA2G2D STAMBPL1 SOD3
B4GALNT2 METRN TBC1D15 NGRN JUN KRT84 KCNAB3 SINHCAF STIP1 SGCZ SNX17 SETDB2 CHAT RGMB GUSB TMEM127 SLC8B1 SLC2A1 ELAVL2 TIMM10 SCN1A PHF2 CACNA1C SARNP CPEB2
CASQ2 PLEK PLCXD2 FUT7 IFNGR1 NKIRAS2 TIMP1 SACK1C SNCG PPP2R5D CLUH RGMA SLC7A6 NUP42 CLASP1 IGF1R ELOVL1 RIOK1 EIF5B CDCA4 NIPSNAP2 TMF1 GNB3 JUP NCF4
PPARG KIF5A RBBP5 VCPKMT ZNF263 STMN4 ZC3H11D BEND5 FSIP2 EPHB3 SNRPD1 RPS18 IL17RC PAX3 ENPEP ZNF3 ASGR2 SUSD2 BLMH PROP1 S100A4 DIS3 HAUS4 KBTBD3 SNX32
CMPK2 LY6G6C PDLIM2 TMEM61 SLC5A9 ITGB1 UMODL1 ZHX2 SORD ELOVL3 MYH13 ELOVL5 TLE6 WNT2B RAD51C TNS2 PKNOX1 PYGB S1PR2 SFN SRP72 ZFP30 ACBD3 DFFA IMPDH1
SGF29 COPE C1QL4 DAPP1 C20orf141 DDX21 PIAS2 POLR3G EIF5 RTRAF ATP2B3 TRIM28 UQCRFS1
